Transcription factor: EBF1 (EBF transcription factor 1) (part 4 of 4)
Species: Homo sapiens
Database: UniBind robust binding sites
Method: ChIP-seq peaks with a well-placed motif match, within 1000 bases of a transcription start site; from most of the collection's experiments

Genes with a site, most supported first, continued:
Z82215.1, MYH9, AL022313.2, FOXRED2, NCF4, ENSG00000201078, TMPRSS6, SSTR3, RAC2, CYTH4, LOC100506271, ENSG00000272694, MFNG, PDXP-DT, PDXP, CBY1, FAM227A, TOMM22, ENSG00000228274, SUN2, DNAL4, ENSG00000288106, SNORD83B, SNORD83A, TAB1,
RPS19BP1, TNRC6B, ENSG00000261202, ADSL, ENSG00000284431, SGSM3, ENSG00000272834, MRTFA, RPL4P6, ST13, XPNPEP3, RANGAP1, TEF, AL008582.1, CSDC2, LOC105373044, SNU13, C22orf46P, CCDC134, TNFRSF13C, CENPM, WBP2NL, NAGA, Z99716.2, LINC01315,
POLDIP3, Z93241.1, RNU12, TTLL1, TTLL12, SCUBE1-AS1, PARVG, NUP50, NUP50-DT, KIAA0930, ATXN10, LOC124905134, AL121672.1, GTSE1, GTSE1-DT, TRMU, ENSG00000230634, CELSR1, ENSG00000288754, GRAMD4, AL008636.1, BRD1, LOC105377205, ZBED4, ALG12,
CRELD2, TRABD, HDAC10, MAPK12, CR559946.1, SCO2, ENSG00000273272, ENSG00000289947, SYCE3, CHKB-CPT1B, CHKB, CHKB-DT, ENSG00000251322, CHL1, ENSG00000224318, TRNT1, SETMAR, ENSG00000144455, ITPR1, ITPR1-DT, ENSG00000275981, EGOT, ARL8B, SSUH2, THUMPD3-AS1,
SETD5, AC022382.2, OGG1, TADA3, ARPC4, ARPC4-TTLL3, RPUSD3, CRELD1, PRRT3, EMC3, ENSG00000291224, VHL, TATDN2, ENSG00000272410, ENSG00000289763, VGLL4, TSEN2, RNU6-377P, RAF1, ENSG00000290072, CAND2, LINC02022, ENSG00000231362, NUP210, ENSG00000223398,
HDAC11, HDAC11-AS1, AC093496.1, LINC01267, AC090957.1, AC087591.1, MRPS25, SH3BP5-AS1, HACL1, BTD, RFTN1, PLCL2, TBC1D5, LOC105376975, RAB5A, EFHB, RNU6-788P, UBE2E1, ENSG00000223791, NKIRAS1, NPM1P23, NEK10, AC099535.2, CMC1, AC096921.2,
OSBPL10-AS1, CMTM8, AC097639.1, DYNC1LI1, CNOT10, CRTAP, FBXL2, LOC124909362, CLASP2, AC018359.1, MLH1, EPM2AIP1, RNU7-73P, PLCD1, ACAA1, MYD88, OXSR1, SLC22A14, ACVR2B-AS1, EXOG, WDR48, SCN11A, GORASP1, TTC21A, XIRP1,
EIF1B, ENTPD3-AS1, LOC105377043, ULK4, TRAK1, SS18L2, SEC22C, NKTR, ZBTB47, ENSG00000230084, CCDC13, ANO10, ENSG00000271192, TCAIM, AC104187.1, LINC01988, C3orf86P, CLEC3B, FYCO1, ENSG00000288717, ENSG00000288703, CCR1, KIF9, KLHL18, ELP6,
DHX30, CDC25A, FBXW12, SHISA5, UCN2, SLC26A6, IP6K2, SLC25A20, ARIH2, ARIH2OS, IMPDH2, AC137630.3, QARS1, KLHDC8B, USP4, NICN1, ENSG00000283189, DAG1, BSN, BSN-DT, AMIGO3, GMPPB, IP6K1, CAMKV, ACTL11P,
RBM6, RBM5, GNAI2, SEMA3B, MIR6872, IFRD2, HYAL3, NAA80, HYAL2, RASSF1, TMEM115, C3orf18, ENSG00000240959, DCAF1, IQCF2, PARP3, RRP9, ABHD14B, ABHD14A-ACY1, ABHD14A, ACY1, POC1A, GLYCTK, PHF7, NEK4,
SFMBT1, ENSG00000280417, ENSG00000272305, CACNA1D, ACTR8, CACNA2D3-AS1, LRTM1, ENSG00000240708, WNT5A, WNT5A-AS1, AC121764.1, TASOR, IL17RD, APPL1, HESX1, ARF4, ENSG00000272146, SLMAP, AC137936.1, RNU2-10P, ENSG00000224479, PSMD6, LINC00994, ADAMTS9-AS2, AC098969.1,
SUCLG2, SUCLG2-DT, EOGT, FRMD4B, ENSG00000290077, MIR1284, AC097634.2, FOXP1, LOC105377155, EIF4E3, AC104435.2, PSMD12P1, PDZRN3-AS1, ENSG00000278934, ENSG00000242741, FAM86DP, LINC02018, AC108690.1, ARL6, AC117473.1, CLDND1, CLDND1-AS1, LINC00973, ZBTB11, ZBTB11-AS1,
RPL24, ENSG00000244119, CEP97, NXPE3, ENSG00000242759, DUBR, BBX, CD47, LINC01215, HHLA2, BRD7P7, RFKP2, RMP64, LINC02044, USF3, ATP6V1A, NAA50, AC108693.2, GRAMD1C, QTRT2, CCDC191, ZBTB20, AC026341.1, ENSG00000288896, ARHGAP31,
RPS26P21, POGLUT1, ADPRH, ENSG00000272967, BTNL12P, RABL3, GTF2E1, POLQ, HCLS1, KPNA1, LOC107984000, PARP9, DTX3L, PARP14, PDIA5, KALRN, UMPS, ENSG00000288713, DAGARR, FAM86JP, LINC02614, AC092903.2, SLC41A3, SLC41A3-AS1, ENSG00000243016,
AC133681.1, LINC02016, LINC01471, ENSG00000282975, TPRA1, MCM2, AC117480.1, SEC61A1, RUVBL1, RAB7A, CNBP, LOC105374101, COPG1, MBD4, IFT122, RN7SL752P, TMCC1, TMCC1-DT, FAM86HP, PIK3R4, ENSG00000250129, MRPL3, LOC105374114, DNAJC13, UBA5,
ACAD11, ENSG00000214301, SRPRB, AC080128.2, AC016931.1, EPHB1, LOC102724019, PCCB, STAG1, STAG1-DT, DBR1, NMNAT3, ENSG00000249290, SLC25A36, LRRC78P, TFDP2, GK5, ATR, ENSG00000199319, DIPK2A, PLSCR2, PLSCR1, AGTR1, HLTF, HLTF-AS1,
RNU6-720P, ENSG00000182000, TMEM183BP, LINC01998, ENSG00000241143, AC018545.1, TSC22D2, ERICH6, ERICH6-AS1, SIAH2, ENSG00000289005, MED12L, SETP11, AC078816.1, P2RY13, TMEM14EP, AC026347.1, P2RY1, RAP2B, AC117394.2, ENSG00000289885, PLCH1, SLC33A1, ENSG00000284952, GMPS,
KCNAB1, LINC02029, LINC00881, ENSG00000289409, VEPH1, RSRC1, GPR79P, IL12A, TRIM59, TRIM59-IFT80, PDCD10, SERPINI1, MECOM, LRRC34, LRRIQ4, LRRC31, ENSG00000244039, RNU4-38P, PRKCI, CLDN11, ENSG00000285218, PLD1, ECT2, NLGN1, ENSG00000226779,
TBL1XR1, AC110992.1, ZMAT3, MFN1, PSMG3P2, ENSG00000241098, ATP11B, ENSG00000240063, DCUN1D1, MCF2L2, SNHG33, EIF2B5, ENSG00000272721, ALG3, EEF1AKMT4, EEF1AKMT4-ECE2, PSMD2, EIF4G1, FAM131A, POLR2H, EPHB3, MAGEF1, LOC107986163, LINC02069, TMEM41A,
TMEM41A-DT, SENP2, ETV5, LINC02052, KNG1, RFC4, ADIPOQ, RPL39L, ENSG00000224187, LPP, LPP-AS2, TPRG1-AS2, FGF12-AS1, OPA1, EEF1A1P23, LINC02028, LOC102724877, HES1, ENSG00000231770, XXYLT1-AS1, LOC124909475, XXYLT1, ACAP2, ENSG00000224614, ENSG00000289747,
ZDHHC19, DYNLT2B, TM4SF19-AS1, ENSG00000272741, TM4SF19, ENSG00000273331, UBXN7, NAA50P2, AC092933.2, NRROS, ENSG00000288990, PAK2, SENP5, ENSG00000289446, PIGZ, DLG1-AS1, MIR922, RUBCN, FYTTD1, LRCH3, PDE6B, IDUA, ENSG00000273179, SPON2, CTBP1-AS,
LETM1, NELFA, AL136360.2, POLN, HAUS3, ENSG00000290263, ENSG00000290180, SH3BP2, SLC75A1, LRPAP1, TMEM128, ENSG00000289032, STX18-IT1, LINC01587, AC113615.1, MAN2B2, BLOC1S4, RNA5SP152, GPR78, SLC2A9, WDR1, ENSG00000289865, BOD1L1, MIR5091, PFDN1P2,
ENSG00000286280, NCAPG, DCAF16, SLIT2, ADGRA3, PI4K2B, ZCCHC4, ANAPC4, STIM2-AS1, ARAP2, ARAP2-AS1, RELL1, PGM2, ENSG00000248227, ENSG00000231160, TLR10, TMEM156, KLB, SMIM14, SMIM14-DT, PDS5A, N4BP2, ENSG00000205794, APBB2, ENSG00000249081,
TMEM33, ENSG00000249771, SLC30A9, ENSG00000285454, ATP8A1, ENSG00000260519, GUF1, ATP10D, ENSG00000286294, USP46, USP46-DT, SNORA26, DANCR, LOC107986281, MIR4449, LNX1, LNX1-AS2, ENSG00000250815, LRRC34P2, CLOCK, ENSG00000272969, CRACD, HOPX, SPINK2, ENAM-AS1,
UTP3, MOB1B, DCK, ANKRD17, ANKRD17-DT, RASSF6, PPBP, ENSG00000288796, CXCL3, RCHY1, THAP6, NAAA, CXCL11, MIR4450, SEPTIN11, ENSG00000289586, CCNI, ENSG00000289496, CCNG2, ENSG00000289379, BMP2K, BMP2K-DT, ENSG00000234568, SEC31A, THAP9-AS1,
THAP9, PLAC8, ENSG00000250677, HELQ, MRPS18C, WDFY3, WDFY3-AS2, RPL6P13, AFF1, C4orf36, NUDT9, PKD2, ABCG2, HERC6, HERC3, MMRN1, AC105445.1, ENSG00000250655, EIF4E, AC019131.1, METAP1, ADH5, LOC100507053, MTTP, TRMT10A,
LAMTOR3, H2AZ1, ENSG00000245322, AC097459.1, BANK1, ENSG00000248161, MANBA, SLC9B2, AC004053.1, GSTCD, INTS12, PAPSS1, PLA2G12A, KRT19P3, ELOVL6, TIFA, AC106864.1, SNORA24, SEC24D, GTF2IP12, ENSG00000291203, MAD2L1, ENSG00000250938, RNU6-948P, BLTP1,
ENSG00000250322, SPRY1, LARP1B, PGRMC2, JADE1, SCLT1, C4orf33, AC131956.2, RAB33B, RAB33B-AS1, ENSG00000145391, AC112236.2, SCOC, LINC02276, USP38, SMARCA5, ANAPC10, ABCE1, ENSG00000285713, ENSG00000151611, SLC10A7, AC092435.3, ENSG00000249004, PRMT9, ENSG00000250905,
PRSS48, AC107074.1, FBXW7, MIR4453HG, MIR4453, RPS3AP18, TMEM154, ENSG00000248571, ARFIP1, TIGD4, ENSG00000288637, TLR2, RPL6P11, ETFDH, C4orf46, AC104793.1, TMEM192, SCGB1D5P, DDX60L, ENSG00000251171, HPF1, GALNT7-DT, HMGB2, ENSG00000288728, SAP30,
SAP30-DT, WDR17, AC092673.1, LINC02509, NEIL3, LINC01098, LINC00290, TEMN3-AS1, DCTD, CENPU, ACSL1, MIR3945HG, MIR3945, SNX25, UFSP2, CFAP96, PDLIM3, SORBS2-AS1, SORBS2, LTO1P1, CYP4V2, FLJ38576, LOC124900881, LRRC14B, AHRR,
SLC9A3-OT1, ENSG00000225138, ZDHHC11, LOC124900931, MTCO2P32, LPCAT1, ENSG00000288549, MRPL36, NDUFS6, IRX4, ENSG00000249116, ADAMTS16, ADAMTS16-DT, MED10, ENSG00000287031, NSUN2, SRD5A1, TENT4A, RNA5SP176, AC027343.3, MTRR, FASTKD3, ENSG00000279698, AC026787.1, LINC02112,
ANKRD33B, ENSG00000251196, DNAH5, RETREG1-AS1, MYO10, ENSG00000250816, ENSG00000248156, AC113370.1, RNU6-358P, SUB1, AC034223.2, TARS1, ENSG00000249572, AC034232.2, AC025754.1, RAD1, BRIX1, ENSG00000250886, SKP2, LMBRD2, NADK2, SLC1A3-AS1, EGFLAM, EGFLAM-AS5, OSMR,
ENSG00000249740, TTC33, PRKAA1, ENSG00000288911, ENSG00000248873, ENSG00000250860, CCDC152, PRELID3BP5, AC008875.1, HMGCS1, C5orf34, AC114956.1, PAIP1, NNT, ENSG00000248092, EMB, PELO, ITGA1, ENSG00000285831, AC025175.1, RPL37P25, LOC100419851, PLPP1, SLC38A9, ENSG00000251368,
LNCBRM, PDE4D-AS1, SMIM15, ENSG00000251279, LINC03122, KIF2A, DIMT1, IPO11, HTR1A, RGS7BP, RNU6-294P, NLN, SGTB, SREK1, AC025442.1, TILRLS, PIK3R1, OCLN, MAP1B, ENSG00000285804, MRPS27, TNPO1, FOXD1, RNU6-1330P, HMGCR,
AC008897.2, POC5, RNA5SP186, S100Z, SCAMP1, SCAMP1-AS1, LHFPL2, ENSG00000254310, TENT2, MTX3, THBS4-AS1, SKP1P5, ENSG00000251001, ZCCHC9, CKMT2-AS1, AC026726.1, ENSG00000251374, VCAN, COX7C, RASA1, RN7SL629P, ENSG00000249362, MEF2C-AS2, MEF2C-AS1, LYSMD3,
AC074132.1, AC123595.1, AC123595.2, RPS18P7, AC008799.2, ARB2A, ARB2A-DT, ARSK, SKIC3, GPR150, RFESD, GGCTP1, ERAP1, EIF3KP1, GIN1, PPIP5K2, AC024587.2, PJA2, MAN2A1, TSLP, WDR36, AC008572.1, NREP, ENSG00000224032, SNORA13,
EPB41L4A-AS3, LINC02200, SRP19, REEP5, DCP2, FEM1C, TMED7, TMED7-TICAM2, RNU2-49P, COMMD10, ENSG00000271918, ENSG00000251311, LOC124900192, DMXL1, ENSG00000249494, HSD17B4, SRFBP1, ENSG00000240058, SNX2, AC113398.2, AC109464.1, LMNB1, LMNB1-DT, MEGF10, MEGF10-DT,
PRRC1, HINT1, CDC42SE2, FNIP1, ENSG00000273217, ENSG00000279584, ACSL6, MIR6830, ENSG00000197536, ENSG00000283782, RAD50, SHROOM1, ZCCHC10, ENSG00000287054, HSPA4, AC113410.4, FSTL4, VDAC1, AC008608.2, CDKL3, ENSG00000250564, AC005355.1, SAR1B, C5orf24, PCBD2,
ENSG00000279799, TIFAB, LOC107986453, VTRNA2-1, Vault-3, SMAD5, KLHL3, FAM13B, ENSG00000246323, BRD8, KIF20A, CDC25C, ENSG00000120709, KDM3B, ETF1, ENSG00000289155, HSPA9, SIL1, RNU6-572P, MATR3, SLC23A1, PROB1, DNAJC18, AC008667.1, PSD2-AS1,
PFDN1, APBB3, SLC35A4, MIR6831, TMCO6, WDR55, ZMAT2, PCDHA9, PCDHGC4, DIAPH1-AS1, ENSG00000228737, RELL2, HDAC3, ARAP3, ENSG00000287726, FGF1, AC008652.1, GPR151, FBXO38, ENSG00000247199, ADRB2, SH3TC2, MIR584, SH3TC2-DT, AFAP1L1,
GRPEL2, ENSG00000285736, ENSG00000230551, ARHGEF37, HMGXB3, TIGD6, PDGFRB, CDX1, TCOF1, ENSG00000254333, NDST1, SYNPO, ENSG00000289970, SLC36A1, FAT2, SPARC, CLMAT3, GLRA1, MFAP3, FAM114A2, SAP30L, SAP30L-AS1, FAXDC2, CNOT8, MRPL22,
ENSG00000253261, CYFIP2, ENSG00000253653, SOX30, C5orf52, AC025437.4, AC025437.3, AC025437.1, LOC124901122, EBF1, LINC02202, ENSG00000279204, ZBED8, SLU7, MIR146A, ATP10B, AC011363.1, ENSG00000253978, RARS1, SPDL1, DOCK2, KRT18P41, LOC100128059, ENSG00000253348, STK10,
LOC124900201, LOC105377727, ENSG00000253445, ENSG00000289170, RPL26L1, RPL26L1-AS1, ATP6V0E1, CREBRF, BNIP1, ENSG00000253172, STC2, ENSG00000253428, LOC107986482, AC011333.1, CPLX2, NOP16, FAF2, RNF44, SNCB, EIF4E1B, TSPAN17, FGFR4, RAB24, PRELID1, MXD3,
LMAN2, SLC34A1, ENSG00000248996, B4GALT7, PROP1, RMND5B, ZNF354A, ZNF879, ENSG00000290043, MGAT4B, RNF130, MAPK9-DT, LOC102725231, MGAT1, ENSG00000280161, LINC00847, HEIH, BTNL8, BTNL3, MIR8089, RPL13P10, OR2V1, ENSG00000250222, AC008443.9, TRIM41,
MIR4638, SNORD96A, TRIM52, ENSG00000248275, ENSG00000285578, AL512308.1, EXOC2, LINC02521, MIR4645, LINC01011, ENSG00000271361, ENSG00000288612, RIPK1, ENSG00000272277, TUBB2B, ENSG00000288840, PSMG4, AL138831.2, ENSG00000288904, ECI2-DT, FARS2, LYRM4, ENSG00000220446, MIR7853, MIR5683,
AL031123.5, SSR1, RIOK1, CAGE1, SNRNP48, GCNT2, TMEM14B, TMEM14B-DT, ENSG00000272162, MAK, THAP12P5, PHACTR1, LOC100130357, GFOD1, SIRT5, NOL7, ENSG00000261071, RANBP9, CD83, ENSG00000285639, AL353152.2, ENSG00000289958, ENSG00000234261, JARID2, ENSG00000271888,
ENSG00000289953, ENSG00000286631, FAM8A1, ENSG00000286885, NUP153, ENSG00000272269, NHLRC1, TPMT, KDM1B, DEK, ENSG00000289097, RNF144B, ID4, LINC00581, LOC105374971, NGRNP4, PRL, KIAA0319, C6orf62, ENSG00000288851, GMNN, AL160400.1, CMAHP, CARMIL1, SLC17A1,
H1-2, H2AC6, H2BC4, ENSG00000291336, H2BC5, H1-4, ENSG00000289117, ENSG00000291338, H2AC7, H2BC7, ENSG00000282988, H3C6, H4C8, ENSG00000289447, BTN3A3, ENSG00000290055, HCG11, LOC105374988, ABT1, H4C9, ZNF184, AL021918.5, AL021918.3, AL009179.3, H2BC15,
H2AC15, H1-5, H2AC17, ZNF165, AL121944.1, ZSCAN26, ENSG00000276302, PGBD1, ENSG00000224157, OR14J1, ZDHHC20P1, HLA-F, ENSG00000225864, ENSG00000285799, POLR1H, POLR1HASP, ENSG00000278773, HLA-L, PPP1R18, DDR1, ENSG00000255726, HLA-C, ENSG00000288813, ENSG00000229836, NFKBIL1,
ATP6V1G2, ATP6V1G2-DDX39B, TNF, CLIC1, GPSM3, HLA-DQB1-AS1, LINC03219, ENSG00000289559, HLA-DMB, RGL2, ENSG00000289100, TAPBP, BAK1, ITPR3, MIR3934, IP6K3, LEMD2, GRM4, ENSG00000288879, ILRUN, ILRUN-AS1, SNRPC, TCP11, ZNF76, RPL10A,
TEAD3, FKBP5, ARMC12, ENSG00000232909, MAPK14, GPR166P, PPIL1, C6orf89, MTCH1, MIR4462, ZFAND3-DT, BTBD9, GLO1, ENSG00000231276, ENSG00000237947, OARD1, NFYA, TREML2, ENSG00000124593, FRS3, PRICKLE4, BYSL, MED20, ENSG00000288721, GUCA1A,
TRERF1, UBR2, TBCC, BICRAL, PEX39, PTCRA, ENSG00000231113, KLHDC3, MEA1, ENSG00000245261, TTBK1, SLC22A7, ABCC10, LRRC73, YIPF3, VEGFA, LINC01512, SCIRT, ENSG00000231881, SLC35B2, ENSG00000272442, CDC5L, SUPT3H, ENSG00000271857, ENPP4,
AL035701.1, ENSG00000164393, CENPQ, MMUT, C6orf141, MCM3, ELOVL5, RPL31P28, GCLC, KILH, LINC01564, LRRC1-DT, AL033384.2, RAB23, ENSG00000218617, RPL7AP34, RNU7-48P, SMAP1, LOC124901508, KCNQ5, ENSG00000285844, EEF1A1, SLC17A5, PHIP, AL356776.2,
HMGN3, AL122017.1, IBTK, ENSG00000230852, CEP162, ENSG00000214460, SNX14, ORC3, RARS2, AKIRIN2, PNRC1, PNRC1-DT, CASP8AP2, MAP3K7, PNISR, ENSG00000228506, USP45, RN7SL47P, ENSG00000289020, PDSS2, SOBP, ENSG00000234206, SCML4, SEC63, ENSG00000272476,
ENSG00000279398, AFG1L, ENSG00000238055, ENSG00000279498, SESN1, CEP57L1, SLC22A16, LOC100420531, CDK19, SLC60A2, SLC60A2-DT, REV3L, TRAF3IP2-AS1, ENSG00000226440, ENSG00000281613, ENSG00000288560, RPS27AP11, LINC02541, ENSG00000228624, NT5DC1, LOC124901385, DSE, TSPYL4, RWDD1, ENSG00000289304,
KPNA5, VGLL2, ENSG00000287253, GOPC, SLC35F1, ENSG00000217330, TBC1D32, ENSG00000285691, NKAIN2, NCOA7, HINT3, TRMT11, CENPW, ECHDC1, TMEM244, SAMD3, AKAP7, MED23, ENPP3, LINC01013, ENSG00000280155, STX7, VNN2, SGK1, AL445190.1,
HBS1L, LOC124901405, MTFR2, BCLAF1, LOC124901408, ENSG00000286646, MAP3K5, ENSG00000283265, REPS1, TXLNB, LINC01625, ENSG00000236822, AL355337.1, AIG1, TUBB8P2, PLAGL1, EPM2A, AL023806.1, FBXO30, EPM2A-DT, STXBP5-AS1, UST, ENSG00000219487, ENSG00000289045, PPIL4,
AL078581.3, LATS1, RAET1K, ULBP3, FBXO5, AL080276.2, IPCEF1, TIAM2, CLDN20, TFB1M, SERAC1, GTF2H5, TULP4, EZR, LINC02901, ENSG00000213076, TAGAP-AS1, SOD2, PNLDC1, IGF2R, LPAL2, PACRG, PRKN, PACRG-AS3, QKI,
ENSG00000270419, AL137005.1, RNASET2, ENSG00000249141, CEP43, WDR27, C6orf120, ENSG00000285733, FAM120B, DLL1, ADAP1, COX19, AC073957.1, GPR146, TMEM184A, PSMG3, MAD1L1, NUDT1, MRM2, ENSG00000286192, IMMP1LP3, EIF3B, IQCE, AMZ1, CARD11,
AC072054.1, FOXK1, AC092428.1, AP5Z1, RBAK, RBAK-RBAKDN, RBAKDN, ZNF890P, WIPI2, MIR589, FBXL18, AIMP2, PMS2, EIF2AK1, USP42, INTS15, ZNF316, ZNF12, ENSG00000290835, ENSG00000273252, LOC100533631, ENSG00000233108, AC004879.1, COXFA4, AC007029.1,
AC004160.1, AHR, SNX13, ENSG00000279048, FERD3L, AC003986.1, POLR1F, SP4, ENSG00000290069, RAPGEF5, STEAP1B-AS1, IL6, TOMM7, ENSG00000286703, HYCC1, KLHL7, ENSG00000230658, NUP42, ENSG00000289109, TRA2A, OSBPL3, CYCS, LINC03007, SNX10, HOXA4,
HOXA-AS3, AC004549.1, JAZF1, ENSG00000234336, AC005162.2, CPVL, CHN2, FKBP14, PLEKHA8, AC007036.2, AC007036.1, NOD1, ENSG00000290103, MINDY4, NEUROD6, AVL9, LSM5, KBTBD2, FKBP9, RN7SL505P, NT5C3A, NPSR1-AS1, ENSG00000287032, MATCAP2, ENSG00000290087,
STARD3NL, TRGV11, TRGVB, ENSG00000225992, AMPH, KRT8P20, POU6F2-AS1, ENSG00000259826, AC010132.1, C7orf25, STK17A, COA1, POLR2J4, ENSG00000273432, ENSG00000290872, MYL7, TMED4, AC004938.2, PURB, AC004854.2, SNHG15, FASTKD4, ENSG00000224547, LINC01447, ENSG00000285536,
ENSG00000286995, AC020743.2, IKZF1, ENSG00000288798, EGFR, ENSG00000223475, AC099681.3, MRPS17, CCT6A, PSPH, ENSG00000282381, TPST1, ENSG00000289177, GTF2IRD1P1, MTND4P3, TYW1B, SBDSP1, POM121, AC211476.2, VPS37D, STX1A, ABHD11, CLDN4, ELN, ELN-AS1,
LIMK1, RFC2, GTF2IRD1, ENSG00000242073, POM121C, PMS2P3, STYXL1, MDH2, ENSG00000289059, AC004921.2, RSBN1L, APTR, PHTF2, TMEM60, PCLO, CROT, TP53TG1, ENSG00000273623, ENSG00000276185, ABCB4, RUNDC3B, ADAM22, AC003991.1, STEAP2, STEAP2-AS1,
TVP23CP1, AKAP9, GATAD1, TMBIM7P, SAMD9L, VPS50, GNG11, AC003092.1, PON2, ENSG00000231170, BRI3, AC093799.1, TRRAP, AC004893.3, ARPC1A, ENSG00000284292, LOC105375421, ZNF394, ZKSCAN5, ZSCAN25, TRIM4, AZGP1P1, ZSCAN21, MCM7, AC073842.1,
MIR4658, PILRB, ENSG00000289690, ENSG00000289691, PPP1R35-AS1, AC092849.2, PPP1R35, LRCH4, FBXO24, PCOLCE-AS1, POP7, ZAN, TRIP6, MIR6875, SRRT, AP1S1, PLOD3, ZNHIT1, FIS1, MYL10, PRKRIP1, ENSG00000290830, ORAI2, AC073517.1, ALKBH4,
LRWD1, MIR5090, FBXL13, ARMC10, PSMC2, KMT2E, ENSG00000239569, PUS7, ATXN7L1, NAMPT, NAMPT-AS1, AC005050.3, ENSG00000290116, PIK3CG, ENSG00000243193, DUS4L, COG5, DUS4L-BCAP29, SLC26A4, NRCAM, PNPLA8, LRRN3, IMMP2L, RNA5SP237, DOCK4,
ZNF277, LOC128031837, ENSG00000288640, MDFIC, MET, CAPZA2, ENSG00000004866, MIR6132, AC002465.2, CPED1, RPL18P4, WASL, WASL-DT, POT1, ENSG00000224897, ZNF800, ARF5, MIR129-1, ENSG00000289434, RBM28, RNU7-27P, IMPDH1, RNU7-54P, HILPDA, HILPDA-AS1,
ENSG00000273184, ENSG00000272601, ENSG00000273270, CCDC136, ATP6V1F, FLNC-AS1, KCP, TNPO3, TPI1P2, TSPAN33, NRF1, AC078846.1, LOC105375501, ENSG00000290319, ZC3HC1, KLHDC10, CPA4, COPG2, AC234644.2, EXOC4, LRGUK, ENSG00000273297, AGBL3, CYREN, AC083862.3,
ENSG00000290805, CNOT4, STMP1, MTPN, TRIM24, IFT56, RNU6-797P, SLC37A3, DENND2A, DENND11, OR9A4, PRSS2, TRBV30, ENSG00000289938, GSTK1, ENSG00000270200, ENSG00000286171, AC073140.2, RNY4, RNY1, GHET1, ZNF786, ZNF398, ZNF425, RN7SL521P,
ZNF783, LOC155060, ZNF467, ZNF862, ACTR3C, LRRC61, ENSG00000188707, ZNF775-AS1, ENSG00000284048, LOC728743, KCNH2, SLC4A2, LOC128092247, AGAP3, MIR671, SMARCD3, AC005486.1, PRKAG2, ENSG00000239911, ENSG00000236408, ENSG00000214106, LOC105375594, CNPY1, RBM33, SHH,
RNF32, RNF32-DT, ESYT2, AC245187.2, MCPH1, MCPH1-DT, GS1-24F4.2, XKR5, FAM66B, MFHAS1, ERI1, RPL19P13, AF131216.5, FDFT1, AC069185.1, MTUS1, MTUS1-DT, CSGALNACT1, RPL30P9, RNA5SP257, DMTN, NUDT18, REEP4, CCAR2, LOC105379321,
RHOBTB2-AS1, TNFRSF10B, TNFRSF10A, TNFRSF10A-DT, CHMP7, LOXL2-AS1, KCTD9, CDCA2, PPP2R2A, BNIP3L, SDAD1P1, DPYSL2, TRIM35, PTK2B, CLU, MIR6843, CCDC25, RNU6-1276P, PBK, LOC100130612, FBXO16, EXTL3, ENSG00000259196, KIF13B, SARAF,
AC044849.1, GSR, UBXN8, PPP2CB, RNF122, ERLIN2, LOC102723701, BAG4, LSM1, AC016813.1, TACC1, SFRP1, GINS4, AC009630.3, ANK1, IKBKB, IKBKB-DT, SLC20A2, SMIM19, THAP1, ENSG00000286837, ENSG00000254342, ENSG00000253195, ENSG00000253845, RN7SKP32,
ENSG00000279881, PCMTD1, ENSG00000228801, RGS20, TCEA1, LYPLA1, RNU6ATAC32P, AC022679.2, TGS1, TMEM68, RPS20, SNORD54, ENSG00000253603, LOC101929488, AC104350.1, UBXN2B, SDCBP, RAB2A, ENSG00000251396, AC068389.1, ENSG00000255397, AC023866.2, ASPH, MIR4470, GGH,
YTHDF3, ENSG00000270673, CYP7B1, AC104232.3, MTFR1, DNAJC5B, RRS1, RRS1-DT, ENSG00000285655, MYBL1, VCPIP1, C8orf44-SGK3, CSPP1, COPS5, NACAP10, AC022874.1, SLCO5A1, TRAM1, LACTB2-AS1, MSC-AS1, STAU2, UBE2W, ENSG00000258677, ENSG00000286113, ELOC,
LY96, LOC105375903, AC087672.1, GDAP1, AC103952.1, CRISPLD1, PKIA, AC068700.1, STMN2, TPD52, RNU6-1213P, AC079209.2, LOC105375924, SNX16, LINC02235, AC011773.1, RBIS, CA13, ENSG00000258256, RMDN1, RPSAP74, DECR1, C8orf88, MIR4661, RUNX1T1,
AC016885.2, RBM12B, RBM12B-DT, RBM12B-AS1, CDH17, DPY19L4, NDUFAF6, CCNE2, PLEKHF2, CFAP418, CFAP418-AS1, SDC2, TSPYL5, MTDH, AP002982.2, POP1, RIDA, COX6C, AC105328.1, RGS22, FBXO43, GAPDHP62, PABPC1, YWHAZ, ENSG00000202360,
ZNF706, ENSG00000253633, AC025370.1, FZD6, LOC105369147, CTHRC1, ZFPM2, OXR1, ENSG00000253582, EIF3E, EMC2, NUDCD1, ENY2, PKHD1L1, EBAG9, EBAG9UORF, ENSG00000253434, EIF3H, UTP23, MED30, ENSG00000225885, ENSG00000281641, CCN3, ENPP2, DSCC1,
DEPTOR, ENSG00000245330, TBC1D31, ENSG00000254294, NDUFB9, TATDN1, MTSS1, ZNF572, NSMCE2, WASHC5, RNU6-869P, LOC105375750, PCAT2, AC104370.1, MYC, CASC11, MIR1204, AC100822.1, LOC124902027, LOC124902026, EFR3A, HHLA1, MIR7848, AC133634.1, ENSG00000278898,
ENSG00000289405, KHDRBS3, AC040914.1, CHRAC1, ENSG00000280326, ENSG00000280303, PTP4A3, AC025839.1, JRK, THEM6, LNCOC1, AC108002.1, AC083841.2, ENSG00000283686, LY6E, ENSG00000247317, ENSG00000291308, TOP1MT, PARP10, SPATC1, ENSG00000204791, EXOSC4, AC109322.1, ENSG00000290230, GPAA1,
MAF1, MROH1, MIR6848, FBXL6, SLC52A2, ADCK5, TONSL, AC084125.1, TMEM276-ZFTRAF1, PPP1R16A, GPT, LRRC24, C8orf82, ZNF34, ZNF517, ZNF7, ZNF250, ZNF16, ZNF252P-AS1, ZNF252P, SMARCA2, PUM3, ENSG00000289552, GLIS3, PLPP6,
AK3, AL353151.2, RCL1, KLF4P1, ERMP1, BRD10, MIR4665, UHRF2, GLDC, KDM4C, AL513412.1, LURAP1L-AS1, ZDHHC21, SNAPC3, CCDC171, DENND4C, GLRX3P1, FOCAD, FOCAD-AS1, AL353732.1, KHSRPP1, TUSC1, AL451137.2, REXO6P, C9orf72,
UBAP1, MYORG, DNAI1, FAM219A, GALT, ENSG00000258728, DNAJB5, DNAJB5-DT, VCP, FANCG, PIGO, PIGO-AS1, STOML2, UNC13B, RUSC2, GBA2, RGP1, SPAG8, HINT2, OR2AM1P, RNF38, MIR4475, MIR4540, AL512604.3, EBLN3P,
LINC01627, FBXO10, DCAF10, CYP4F60P, ENSG00000291166, ENSG00000232815, LINC01506, AL162412.1, SMC5, ENSG00000268364, ABHD17B, RPS27AP15, RNA5SP286, AL158825.2, ENSG00000278040, RFK, PCA3, RNU4-15P, KIF27, HNRNPK, RMI1, AL353743.2, KIF27P2, ISCA1, SPATA31E1,
SECISBP2, ENSG00000231799, SEMA4D, AL162585.1, ENSG00000289123, AUH, ENSG00000233081, CENPP, NOL8, BICD2, CARD19, LOC101927993, MIRLET7A1HG, RNU6-669P, AOPEP, AL157936.1, MIR2278, ENSG00000223849, ENSG00000158169, ERCC6L2-AS1, ERCC6L2, LOC112268039, MIR1302-8, TMOD1, TSTD2,
NCBP1, ENSG00000229338, ADIPINT, RNA5SP290, NR4A3, AL359710.1, STX17, ENSG00000255145, OR13D2P, AL359182.1, TAL2, ENSG00000234323, AL512649.2, AL807761.3, RAD23B, RNA5SP293, ELP1, ABITRAM, CTNNAL1, EPB41L4B, PALM2AKAP2-AS1, TXN, DNAJC25, DNAJC25-GNG10, LRRC37A5P,
PTBP3, KIAA1958, ENSG00000230185, INIP, POLE3, C9orf43, ZNF618, AL138895.1, TEX48, ENSG00000234692, TRIM32, ASTN2, CDK5RAP2, MEGF9, FBXW2, B3GALT9, PSMD5, PHF19, C5, RAB14, GSN-AS1, DAB2IP, NDUFA8, MORN5, PDCL,
RC3H2, RABGAP1, ENSG00000286718, STRBP, RABEPK, HSPA5, HSPA5-DT, GAPVD1, MAPKAP1, PBX3, ENSG00000229582, ZBTB43, AL450263.1, SLC2A8, CFAP157, TTC16, PTRH1, TOR2A, SH2D3C, CDK9, MIR3960, MIR2861, DPM2, SLC25A25, AL360268.1,
ENSG00000234771, PTGES2-DT, GOLGA2, SWI5, TRUB2, COQ4, SLC27A4, TMSB4XP4, URM1, CERCAM, GLE1, SET, ENSG00000234705, LRRC8A, KYAT1, NUP188, DOLK, DOLPP1, AL592211.2, ENSG00000204055, LOC124900275, ASB6, TOR1A, C9orf78, USP20,
ENSG00000288924, AL158207.2, AL136141.1, GPR107, ENSG00000289226, NCS1, FUBP3, EXOSC2, ABL1, FIBCD1, PRRC2B, ENSG00000288841, AL358781.1, POMT1, RNU5D-2P, AL445645.1, GFI1B, GTF3C5, LOC105376306, SURF6, SURF4, STKLD1, REXO4, BRD3OS, WDR5,
ENSG00000273249, RNU6ATAC, ENSG00000232355, LOC105376314, LINC02907, LOC102723971, KCNT1, TMEM250, QSOX2, CR392000.2, CCDC187, DNLZ, NALT1, MIR4674, AGPAT2, SNHG7, SNORA17A, SNORA17B, ENSG00000281808, TMEM141, ENSG00000272896, ENSG00000272679, ENSG00000273066, MIR4292, PHPT1,
ENSG00000288873, LCNL1, ENSG00000148362, LINC02908, FUT7, NPDC1, UAP1L1, DPP7, GRIN1, MIR3621, RNF208, NELFB, EXD3, NOXA1, NSMF, MRPL41, PLCXD1, CRLF2, PRKX, PNPLA4, ENSG00000285679, FAM9B, TBL1X, GPR143, MID1,
HCCS, HCCS-DT, TLR7, ENSG00000288817, TCEANC, RAB9A, OFD1, TRAPPC2, MOSPD2, FANCB, AP1S2, CTPS2, TXLNG, LOC101928389, CDKL5, PPEF1, ENSG00000286724, MBTPS2, SMS, KLHL15, EIF2S3, ZFX, ZFX-AS1, ENSG00000289472, PDK3,
ENSG00000176812, NR0B1, TASL, TAB3, FTHL17, ENSG00000271136, DYNLT3, LOC105373175, AL592164.2, ENSG00000288856, BCOR, MED14, ENSG00000234636, ENSG00000223714, DDX3X, SLC9A7, USP11, ZNF41, ENSG00000196741, UXT, UXT-AS1, ZNF81, LOC791091, EBP, ENSG00000286268,
TBC1D25, WAS, GLOD5, PIM2, ENSG00000279155, OTUD5, ENSG00000288908, RNU6-722P, KCND1, GRIPAP1, GPKOW, ENSG00000289245, MAGIX, PLP2, SYP, CLCN5, RNU6-504P, KDM5C, SMC1A, RIBC1, FAM120C, GOT2P6, ZC3H12B, ZC4H2, LAS1L,
ENSG00000226820, EDA, DLG3, DLG3-AS1, SLC7A3, ZMYM3, NONO, CXCR3, PIN4, ERCC6L, ENSG00000274655, XIST, RLIM, UPRT, ABCB7, ZDHHC15, BRWD3, LOC124905202, SRPX2, CSTF2, XKRX, TRMT2B, CENPI, TIMM8A, BTK,
RPL36A, RPL36A-HNRNPH2, GLA, HNRNPH2, ENSG00000228275, BEX3, Z69733.1, DNAAF6, NUP62CL, FRMPD3, ENSG00000289923, PSMD10, ATG4A, ALG13, DOCK11, STEEP1, NKRF, ENSG00000289864, MIR766, RNF113A, NDUFA1, ZBTB33, C1GALT1C1, STAG2, ENSG00000232412,
SH2D1A, ENSG00000235189, ZNF280C, ENOX2, OR5AW1P, FRMD7, RNU1-115P, MOSPD1, ZNF449, ZNF75D, ENSG00000229015, ENSG00000290806, INTS6L, INTS6L-AS1, ENSG00000237833, MMGT1, FHL1, RBMX, LINC00632, FMR1, FMR1-AS1, ENSG00000274086, AFF2, AC002368.1, TMEM185A,
LOC100420321, ENSG00000224732, MTMR1, VMA21, AF274853.1, ZNF185, PNMA3, ENSG00000232249, ENSG00000224963, ENSG00000260081, CCNQ, BCAP31, ABCD1, ENSG00000232725, IDH3G, SSR4, HCFC1, TMEM187, FLNA, RPL10, AC245140.2, PLXNA3, G6PD, IKBKG, DKC1,
VAMP7, HSFY3P, PRKY, DDX3Y
